# VSX1 (visual system homeobox 1)

Organism: Homo sapiens
Source: ChEA3 tissue library, endocrine glands
Content: genes co-expressed with the factor in samples of this tissue

Co-expressed genes (300):
EXOSC3P1, RP11-209M4.1, MPST, PCDHA9, EXOSC3, CTD-2547L16.3, CCDC28B, CUL7, SENP3-EIF4A1, SLC22A20P, AC090804.1, EEF1A1P42, PPIAL4A, RPS2P35, DAZAP2P1, RPL29P33, RP11-509M23.1, RPL21P131, ERP29P1, RPL21P28, LGSN, PTTG2, HNRNPCP4, RPS2P46, CRYBB2,
DNAH10OS, CDC20P1, RP11-820K3.2, AKR1D1, RPSAP49, PMS2P5, RGPD4, HMGN2P27, RPS2P52, AC008264.4, RP11-972K6.1, RP11-272G22.2, MTCO2P15, COPS7A, TUBB7P, RMI2, RP11-409K15.1, RP11-277B15.1, MYL5, CHCHD6, RP4-673D20.3, CTD-2192J16.24, CNGA1, OSR2, TUBBP10,
CTD-2583A14.9, RP11-570P14.1, RPSAP17, BLOC1S4, C2orf80, RP11-555K12.2, COL2A1, RP11-196I18.3, RPL5P6, GOLGA7B, CDK4P1, TRMT61B, RP11-211N8.3, SLC17A8, GPR26, UQCRC1, HOXA7, HMGN2P4, RP11-180P8.5, RP11-79P5.3, NSUN7, RP11-864G5.1, DEPDC5, PEX11B, ONECUT1,
IMPG2, LRFN1, CCDC34, CHCHD5, TP53RK, YBEY, PRELID2, OTX1, PLPP5, RFC2, MTCO3P21, FAU, KCTD21, CDC20, MRPL50P2, SHLD1, RP11-313P13.4, FNDC10, HMGN2, PATE4, LYPD5, TIGD5, PSMA7, NDUFS8, WDR97,
MED18, CHCHD2P11, RP11-104D3.2, KLHL27, FUT9, IFI35, HDHD3, TPSB2, RPL31P7, CTRC, AC074019.2, RPUSD2, PLA2G4D, ACTR3C, LYAR, EEF1B2P3, RP11-6K23.1, MIGA2, ZNF749, TST, CTD-2369P2.12, SPMIP5, NUDT15, AC098614.2, CFAP418,
NDUFS3, BSCL2, UPK3B, HSPA9P1, PLA2G4B, FAM9C, SYT15, CCDC162P, RPSAP15, RP1-72A23.3, ZNF239, MAML3, CAVIN3, SYNGR1, SPDYA, MRPS26, EEF1A1P38, FMO3, CLUL1, SIVA1, GLI4, MRPL23, ST20-MTHFS, PCDHA5, GTSE1,
CLNK, USP9YP4, UBIAD1, RP11-44F14.1, MTHFS, DPF2, RPSAP69, HIGD2A, RP11-364L4.1, SMG1P7, RPS2P4, PFDN1, MTCO1P18, GAP43, SPSB4, BCL7A, PDF, HSPD1P2, RPL7AP31, CFDP1, PCDHB13, NDUFV1, ARNT, TCHP, INTS12,
FAM234A, RPS7P15, SERF2, ATG9A, RPL36AP26, POLE3, HSPE1P11, ZNF816, NSFL1C, THNSL1, DNAH9, RP11-393N4.2, AC009060.2, ARL5C, SLC25A34, APOH, RP11-166B2.1, H2AZ1, FAM153A, TRIM6, PCBD2, RP11-477G18.1, RPL7AP26, DDX56, PEBP1P2,
RPL7P8, CENPN, ZDHHC19, KRT15, ZNF19, CHKB-CPT1B, CDT1, SNRPD3, AC068044.1, MSI1, SPIN4, CLCN3P1, NDUFA11, RPL36P18, RP11-326E7.1, UQCC3, LRRD1, H3C9P, RP1-182O16.1, OTUB2, AC079753.4, FOXD2, RP11-597G23.1, CPSF3, NADK2,
RPSAP11, MTND4P26, TRIM65, COMMD7, PABPC1L2A, SNTG2, MTND1P15, TUBA4B, TMEM132B, SEPTIN14, ASPSCR1, APIP, PPIAP22, DDT, FUNDC2P2, ATG4B, APRT, RP11-193H5.7, PEX10, DDTL, RP3-486I3.4, GPT2, MTCO1P15, PHF7, LEAP2,
HMGB1P10, MTND2P12, FRG1JP, NPAP1P2, AL022067.1, ZFAND4, ZC3H18, RP11-361M4.1, RP11-455B2.9, C2orf78, IGLV3-15, CFC1B, NLRP2B, CFC1, MDH2, ZNF326, THA1P, FXN, POLR2A, RPS9P1, RP11-16L9.1, STOML2, RPL3P5, CCNJL, SYNPO2L,
RP11-546B8.1, ADRA1D, GPRASP2, HNRNPA1P26, AC005722.4, ZKSCAN3, BANF1, UQCR10, SERBP1P5, UQCC4, RPS10P2, SPDYE12, RASA4CP, TREX2, DCTN3, TIRAP, CCN5, NOS2P3, PMS2, OPA3, CTNNBIP1, UQCRFS1, SVBP, MTHFD1P1, C1orf52
